# cysteine-type deubiquitinase activity

Organism: Gallus gallus
Source: Gene Ontology annotations
Aspect: molecular function
Evidence codes: IBA biological aspect of ancestor; IDA direct assay; IEA electronic annotation; ISS sequence or structural similarity

An thiol-dependent isopeptidase activity that cleaves ubiquitin from a target protein to which it is conjugated.

Genes annotated directly (4):
- TANK (TRAF family member associated NFKB activator): contributes to, IEA
- USP2 (ubiquitin specific peptidase 2): enables, IDA PMID:9325273; IEA; IBA
- DESI2 (desumoylating isopeptidase 2): enables, IEA; ISS
- ZC3H12A (zinc finger CCCH-type containing 12A): contributes to, IEA

Genes annotated directly: enables, IEA; IBA (41):
- A0A8V1ALD4
- CYLD (CYLD lysine 63 deubiquitinase)
- JOSD1 (Josephin domain containing 1)
- LOC420294 (cylindromatosis-like)
- OTU (deubiquitinase with linear linkage specificity)
- OTUB1 (OTU deubiquitinase, ubiquitin aldehyde binding 1)
- OTUD1 (OTU deubiquitinase 1)
- OTUD3 (OTU deubiquitinase 3)
- OTUD4 (OTU deubiquitinase 4)
- OTUD7A (OTU deubiquitinase 7A)
- OTUD7B (OTU deubiquitinase 7B)
- TNFAIP3 (TNF alpha induced protein 3)
- UCHL1 (ubiquitin C-terminal hydrolase L1)
- USP1 (ubiquitin specific peptidase 1)
- USP12-like (ubiquitin specific peptidase 12-like)
- USP14 (ubiquitin specific peptidase 14)
- USP16 (ubiquitin specific peptidase 16)
- USP19 (ubiquitin specific peptidase 19)
- USP20 (ubiquitin specific peptidase 20)
- USP22 (ubiquitin specific peptidase 22)
- USP24 (ubiquitin specific peptidase 24)
- USP25 (ubiquitin specific peptidase 25)
- USP30 (ubiquitin specific peptidase 30)
- USP31 (ubiquitin specific peptidase 31)
- USP33 (ubiquitin specific peptidase 33)
- USP35 (ubiquitin specific peptidase 35)
- USP38 (ubiquitin specific peptidase 38)
- USP4 (ubiquitin specific peptidase 4)
- USP40 (ubiquitin specific peptidase 40)
- USP42 (ubiquitin specific peptidase 42)
- USP43 (ubiquitin specific peptidase 43)
- USP44 (ubiquitin specific peptidase 44)
- USP45 (ubiquitin specific peptidase 45)
- USP48 (ubiquitin specific peptidase 48)
- USP49 (ubiquitin specific peptidase 49)
- USP5 (ubiquitin specific peptidase 5)
- USP6 (ubiquitin specific peptidase 6)
- USP8 (ubiquitin specific peptidase 8)
- USP9 (ubiquitin specific peptidase 9)
- VCPIP1 (valosin containing protein interacting protein 1)
- ZRANB1 (zinc finger RANBP2-type containing 1)

Genes annotated directly: enables, IEA (19):
MINDY3, BRCC3, ZUFSP, USP39, USP12, UCHL3, USP54, MINDY4B, USP3, USP46, USP53, MINDY1, USP41, UCHL5, MINDY2, MINDY4, USP15, A0A8V1AEV7, USP34

Genes annotated directly: enables, IEA; IBA; ISS (4):
BAP1, USP28, USP37, YOD1

Genes annotated directly: enables, IEA; ISS; IBA (6):
- USP7 (ubiquitin specific peptidase 7)
- OTUD6A (OTU deubiquitinase 6A)
- USP47 (ubiquitin specific peptidase 47)
- USP13 (ubiquitin specific peptidase 13)
- USP10 (ubiquitin specific peptidase 10)
- ATXN3 (ataxin 3)

Identifier: GO:0004843
Synonyms: thiol-dependent deubiquitinase; thiol-dependent ubiquitin-specific protease activity; thiol-dependent ubiquitinyl hydrolase activity
Parent terms: is a cysteine-type peptidase activity; is a deubiquitinase activity
